L-lactate dehydrogenase (NAD+) activity
Canis lupus familiaris, Gene Ontology annotations

Catalysis of the reaction: (S)-lactate + NAD+ = pyruvate + NADH + H+.

Identifier: GO:0004459
Parent terms: is a L-2-hydroxycarboxylate dehydrogenase (NAD+) activity; is a L-lactate dehydrogenase activity
Aspect: molecular function
Evidence codes: IBA biological aspect of ancestor; IEA electronic annotation

Genes annotated directly (1):
- A0A8I3Q8U0: enables, IBA; IEA

Genes annotated directly: enables, IEA; IBA (14):
- A0A8I3N502
- A0A8I3NG07
- A0A8I3NLM8
- A0A8I3PQX3
- A0A8I3PX09
- A0A8I3RTH1
- A0A8I3S1C9
- A0A8I3S5T9
- LDHAL6B (lactate dehydrogenase A like 6B)
- LDHB (lactate dehydrogenase B)
- LDHC (lactate dehydrogenase C)
- LOC100684709 (L-lactate dehydrogenase A chain-like)
- LOC490690 (L-lactate dehydrogenase A chain-like)
- LOC609911 (L-lactate dehydrogenase B chain-like)

Genes annotated directly: enables, IEA (5):
- A0A8I3N021
- A0A8I3NTQ0
- A0A8I3NU98
- A0A8I3P7U6
- UEVLD (UEV and lactate/malate dehyrogenase domains)
